Organism: Danio rerio
Source: Alliance of Genome Resources disease annotations
Evidence codes: IEA electronic annotation

Associated genes (2):
- ttn.1 (titin, tandem duplicate 1): implicated via orthology, IEA based on TTN (Hsa)
- ttn.2 (titin, tandem duplicate 2): implicated via orthology, IEA based on TTN (Hsa)

Disease: congenital myopathy 5
A congenital myopathy that is characterized by the onset of muscle weakness in infancy manifest as neonatal hypotonia, delayed motor development, and often distal contractures and that has material basis in homozygous or compound heterozygous mutation in the gene encoding titin (TTN) on chromosome 2q31.
Identifier: DOID:0081341
Synonyms: CMYO5; CMYP5; Congenital Myopathy 5 with Cardiomyopathy; Early-Onset Myopathy with Fatal Cardiomyopathy; EOMFC; Salih Cmd
Parent terms: is a cardiomyopathy; is a autosomal recessive disease; is a congenital myopathy
